Beckwith-Wiedemann syndrome
Homo sapiens, Rat Genome Database disease ontology annotations

A syndrome characterized by overgrowth (macrosomia), an increased risk of childhood cancer and congenital malformations.

Identifier: DOID:5572
Synonyms: AUTOSOMAL DOMINANT KCNQ1-RELATED DISEASE; BWS; EMG Syndrome; EMG Syndromes; Exomphalos-Macroglossia-Gigantism Syndrome; KCNQ1-RELATED CONDITION
Parent terms: is a chromosomal disease; is a syndrome; is a Multiple Abnormalities
Evidence codes: EXP inferred from experiment; IAGP association of genotype and phenotype; ISS sequence or structural similarity

Genes annotated directly (14):
- SPTBN1 (spectrin beta, non-erythrocytic 1): ISS from MouseDO
- DNMT1 (DNA methyltransferase 1): IAGP from ClinVar PMID:25741868; IAGP from ClinVar PMID:28492532
- TMEM80 (transmembrane protein 80): IAGP from ClinVar PMID:21910219
- CDKN1C (cyclin dependent kinase inhibitor 1C): EXP from CTD PMID:22634751; IAGP from ClinVar; IAGP from OMIM; 17 more
- H19 (H19 imprinted maternally expressed transcript): IAGP from OMIM
- KRTAP5-2 (keratin associated protein 5-2): IAGP from ClinVar PMID:21910219
- KCNQ1-AS1 (KCNQ1 antisense RNA 1): IAGP from ClinVar PMID:10024302; IAGP from ClinVar PMID:24033266
- IGF2R (insulin like growth factor 2 receptor): IAGP from ClinVar PMID:25741868
- KCNQ1 (potassium voltage-gated channel subfamily Q member 1): EXP from CTD; IAGP from ClinVar; IAGP from ClinVar PMID:10024302; 25 more
- KCNQ1OT1 (KCNQ1 opposite strand/antisense transcript 1): EXP from CTD; IAGP from ClinVar; IAGP from OMIM; 2 more
- NSD1 (nuclear receptor binding SET domain protein 1): IAGP from ClinVar PMID:12464997; IAGP from ClinVar PMID:12807965; IAGP from ClinVar PMID:18505455; 2 more
- LMNTD2 (lamin tail domain containing 2): IAGP from ClinVar PMID:21910219
- KRTAP5-1 (keratin associated protein 5-1): IAGP from ClinVar PMID:21910219
- IGF2 (insulin like growth factor 2): EXP from CTD PMID:8252039; IAGP from ClinVar PMID:25741868
